# ventricular endocardium

Organism: Danio rerio
Source: Alliance of Genome Resources curated wild-type expression
Aspect: zebrafish anatomy

Endocardium that is part of the cardiac ventricle.

Genes expressed here (7):
- cdh5 (cadherin 5): (Hatching:Long-pec, RNA in situ) PMID:23418350
- cemip2 (cell migration inducing hyaluronidase 2): (Hatching:Long-pec, RNA in situ) PMID:21896629
- esama (endothelial cell adhesion molecule a): (Hatching:Long-pec, RNA in situ) PMID:19504456; (Pharyngula:Prim-5, RNA in situ) PMID:19504456
- gata5 (GATA binding protein 5): (Pharyngula:Prim-5, RNA in situ) PMID:30337622
- nfatc1 (nuclear factor of activated T cells 1): (Pharyngula:Prim-15, RNA in situ) PMID:30337622; (Pharyngula:Prim-25, RNA in situ) PMID:30337622; 1 more
- notch1b (notch receptor 1b): (Hatching:Long-pec, RNA in situ) PMID:18347092; (Hatching:Long-pec, RNA in situ) PMID:23418350
- plcg1 (phospholipase C, gamma 1): (Larval:Protruding-mouth, immunohistochemistry) PMID:15998812

Identifier: ZFA:0001615
Parent terms: is a endocardium; part of cardiac ventricle
